Fetal Diseases
Homo sapiens, DisGeNET, all sources

UMLS: C0015929
Class: Disease or Syndrome

Score 0.3 or more (2):
- CHUK (component of inhibitor of nuclear factor kappa B kinase complex)
- PRSS8 (serine protease 8)

Score 0.1 to 0.3 (1):
- PRKCB (protein kinase C beta)

Score below 0.1, mostly text-mined (8):
BPI DEFA1 DEFA3 S100A8 S100A9 CEP55 GPBAR1 MPEG1
